# interleukin-20 receptor complex

Organism: Gallus gallus
Source: Gene Ontology annotations
Aspect: cellular component
Evidence codes: IEA electronic annotation

A protein complex composed of an alpha and a beta receptor subunit and an interleukin ligand. In human, Interleukin-19, -20 and -24 bind IL20RA/IL20RB receptor subunits and Interleukin-20 and -24 bind IL22RA1/IL20RB receptor subunits.

Genes annotated directly (2):
- IL20RB (interleukin 20 receptor subunit beta): part of, IEA
- IL20RA (interleukin 20 receptor subunit alpha): part of, IEA

Identifier: GO:0030876
Synonyms: IL-20 receptor complex
Parent terms: is a plasma membrane signaling receptor complex
